Organism: Homo sapiens
Source: Harmonizome dataset GO Biological Process Annotations 2015
Set type: biological process

Genes (19):
- CASP2 (caspase 2)
- CIDEC (cell death inducing DFFA like effector c)
- CASP7 (caspase 7)
- BNIP1 (BCL2 interacting protein 1)
- MADD (MAP kinase activating death domain)
- CECR2 (CECR2 histone acetyl-lysine reader)
- CASP3 (caspase 3)
- CIDEB (cell death inducing DFFA like effector b)
- CASP1 (caspase 1)
- HTRA2 (HtrA serine peptidase 2)
- AKT1 (AKT serine/threonine kinase 1)
- AIFM3 (AIF family member 3)
- STK24 (serine/threonine kinase 24)
- CASP8 (caspase 8)
- CASP6 (caspase 6)
- CASP12 (caspase 12 (gene/pseudogene))
- CASP4 (caspase 4)
- TAOK1 (TAO kinase 1)
- CASP5 (caspase 5)

Set: execution phase of apoptosis
A stage of the apoptotic process that starts with the controlled breakdown of the cell through the action of effector caspases or other effector molecules (e.g. cathepsins, calpains etc.). Key steps of the execution phase are rounding-up of the cell, retraction of pseudopodes, reduction of cellular volume (pyknosis), chromatin condensation, nuclear fragmentation (karyorrhexis), plasma membrane blebbing and fragmentation of the cell into apoptotic bodies. When the execution phase is completed, the cell has died. (Gene Ontology, GO_0097194)
Link: http://amigo.geneontology.org/amigo/term/GO:0097194
